Organism: Homo sapiens
Source: Enrichr library DisGeNET
Set type: genes associated with a disease
Resource: https://www.disgenet.org

Genes (9):
CUBN IFNG IL10 LTA4H LTB MRC1 NEBL RIPK2 TRGC2

Gene list: Leprosy, Multibacillary
